Organism: Homo sapiens
Source: Gene Ontology annotations
Aspect: molecular function
Evidence codes: IBA biological aspect of ancestor; IEA electronic annotation; ISS sequence or structural similarity

Genes annotated directly (2):
- ACR (acrosin): enables, ISS
- FAAH (fatty acid amide hydrolase): enables, IBA; IEA

Further genes annotated to more specific terms (2):
- ASPG (asparaginase)
- ASRGL1 (asparaginase and isoaspartyl peptidase 1)

GO term: amidase activity
Catalysis of the reaction: a monocarboxylic acid amide + H2O = a monocarboxylate + NH4+.
Identifier: GO:0004040
Synonyms: acetamidase activity
Parent terms: is a hydrolase activity, acting on carbon-nitrogen (but not peptide) bonds, in linear amides
Child terms with annotated genes: asparaginase activity (2)
